Gene list: Mitochondrion
Species: Homo sapiens
Database: Harmonizome dataset COMPARTMENTS Curated Protein Localization Evidence Scores 2025
Description: A semiautonomous, self replicating organelle that occurs in varying numbers, shapes, and sizes in the cytoplasm of virtually all eukaryotic cells. It is notably the site of tissue respiration. (Gene Ontology, GO_0005739)
Link: http://amigo.geneontology.org/amigo/term/GO:0005739
Set type: cellular component
Association: protein-cellular component associations by integrating evidence from manual literature curation
Measurement: association by literature curation

Genes (1000):
SUGCT, PLA2G6, XRCC3, BCL2, DAOA, SLC35F6, SLC25A36, BLOC1S1, FANCG, TYMS, UBA1, ACOT11, CHCHD2, YWHAH, SCO1, ACSBG2, TRAK1, ABCB7, DNLZ, KLK6, GPS2, RAB40AL, ALKBH1, VWA8, CARS2,
MAPK3, MAPK1, PLEKHN1, VHL, HTN1, CASP8AP2, PAGE4, PGK1, COX19, PYURF, YRDC, RPS6KB1, FEN1, MIEF2, CCAR2, FIS1, UBE3B, MTRF1, HSPA1B, HSPA1A, GLRX2, FATE1, SYNE2, STK11, CMC2,
CLIC4, NSUN2, RSAD2, ABCG1, FLVCR2, PYCARD, SLC25A52, SLC25A51, G0S2, TRMT2B, MPC1L, PLA2G4C, PLA2G4B, PRNP, MGST1, MPV17, PISD, IFIH1, TIGAR, KANK2, MAPK12, SLC27A3, DISC1, STARD13, MMP2,
PIN4, ASAH2, PARP1, MAPK8IP1, ABCD1, FOXO3, ANGEL1, PIF1, TGM2, RALA, NENF, HTN3, HYOU1, AMACR, GATC, RAB7A, POLK, NLRP5, NLRP3, PSEN1, KIF1B, SLC25A25, MMADHC, SLIT3, METTL15,
RUMY1, EIF2S1, TMEM223, DCTPP1, HRK, FEM1C, TP53, STYXL1, BLOC1S2, AARS2, NR4A1, BOLA1, STAP1, KANSL3, KANSL1, LYPLA1, SLC22A4, RAD51, MAP2K2, MAP2K1, LGALS3, QRSL1, TRUB2, PTCD2, NAPG,
KYNU, PFDN2, PFDN4, ROMO1, COX11, KAT8, RPUSD3, TSC22D1, SLC39A9, VRK2, FBXO7, SIRT3, SIRT4, ARHGAP11B, NEU4, SLC30A2, OLFM4, APEX1, FDPS, ARMC1, GDNF, HSD3B1, NUDT1, NUDT6, AIFM2,
REPS1, PHB2, NME6, SYNJ2BP, TCHP, ATG9A, PRICKLE3, TANGO2, CLU, PNPT1, ADCK2, CUTA, TRMT61B, ZFYVE1, BNIP3, WDR81, RAP1GDS1, SDHAF2, DNM1L, GJA1, TMEM14A, CISD3, SRC, PET117, SLC22A14,
MALSU1, PUSL1, DMPK, CRAT, SLC25A12, IRF3, PARK7, MAPKAP1, SGK1, CDK1, MUL1, OXR1, PPP2R1A, CAPRIN2, ESR2, EARS2, HEBP2, MYOC, PABPC5, GOLPH3, IDE, PPP1CC, PPP2CA, ABHD11, PNPLA4,
ABCB10, METTL8, METTL9, METTL4, SLC41A3, DDX3X, SAMD9L, SERAC1, HSP90AA1, HSPA5, CEP89, RPS3, ACSL5, TRIM31, TMEM126A, STX17, GRAMD4, RNF144B, PANK2, KIFBP, MMUT, NRDC, SPART, GRK2, ETFRF1,
CYRIB, SELENOO, CAVIN1, TSPOAP1, ANTKMT, NOCT, SMIM26, AFG1L, ATPSCKMT, BUB1B-PAK6, DEPP1, PRKN, NDUFAF8, COA8, FMC1-LUC7L2, SMIM30, RTL10, MIURF, ABAT, POU5F1B, OPA3, ABCE1, TIMM44, GSDMD, DLGAP3,
DLGAP5, PDK3, PDK2, ALPL, PTPMT1, ETHE1, PSMB6, PSMB4, NACC2, VPS13C, MTCH1, GHITM, ACSS3, ACSS2, ILF3, CASQ1, ELAC2, MCCC1, ACACB, EXD2, SPATA18, RIPK1, GSTZ1, TFAP4, COX5B,
SUPV3L1, MMAA, ADAP2, GLDC, MARK2, SLC25A31, AGPS, STOM, MYO19, PPA2, RMND1, PDHA2, PDHA1, CKMT2, MRPS9, MRPS6, MRPS5, MRPS2, ALDH1B1, COX7A2L, NADK2, UBA52, CA5B, CA5A, AMMECR1,
PDPN, GLUL, JARID2, KLC3, CHCHD3, CHCHD6, CHCHD4, TXN2, OSGEPL1, PPIF, DCPS, AMT, ARL2, TRAK2, ALDH5A1, TEFM, MAOB, MAOA, C1QBP, ABCB6, ABCB8, PMAIP1, MAPT, PDHB, GDAP1,
FAHD1, TEX10, TTC19, CHCHD10, LRRK1, LRRK2, MRPL10, MRPL11, MRPL12, MRPL13, MRPL14, MRPL15, MRPL16, MRPL17, MRPL18, MRPL19, GPN1, NFKB1, SIAH3, RMDN3, TACO1, GFER, ALKBH7, ALKBH3, PINX1,
SOD2, SOD1, FOXRED1, HSCB, AGXT2, RAB29, COX6C, COQ4, COX6A1, IRGM, SLC29A3, SARM1, ACADSB, MRPS16, MRPS15, MRPS14, MRPS11, BECN1, OXA1L, BCL2L1, ABL1, SPATA7, HKDC1, PTRH2, GTF3C4,
MTIF2, ARL2BP, PINK1, DCAF8, MTPAP, HMGCS2, TAC4, ACO2, HOOK2, ACO1, MCAT, PTGES2, OXSM, MRPS18A, MRPS18B, DNAJC11, TPGS1, ZMIZ2, RHOT2, MTFR1, MTHFD2, AQP8, ETNPPL, RAD51C, DNA2,
GLRX5, OTC, ULK1, SPIRE1, CMC1, HELB, TFB2M, MGME1, ACSF3, XPC, APP, SBDS, BRD8, ARHGAP26, PLSCR3, AKR1B15, KCNK9, OGDH, LDLR, BDH1, FLVCR1, CCM2, TFAP2C, MRPL39, TP53AIP1,
POLDIP2, ALDH18A1, APOO, ALAS1, ALAS2, ZNFX1, MRPL43, MRPL42, MRPL40, MRPL47, MRPL46, MRPL44, MRPL49, MRPL48, NDFIP2, LETMD1, ACADVL, MRPS27, MRPS25, MRPS22, MRPS23, BLID, NFS1, CLPX, CLPP,
ACAA2, PLA2G4A, NDUFA12, NDUFA13, ALDH1L2, DIABLO, TMEM186, HMOX1, FOXO1, PCF11, BAG5, FZD9, ANKRD37, MECR, BCKDK, GPER1, MTG1, PARL, DDX1, ZNF217, CMPK2, ALDH6A1, PUS1, NGDN, SHMT2,
TNRC18, UBB, UBC, TFAM, TMX2, LACTB, ERAL1, PKM, MXD1, SLC8A3, BNIP3L, AFG3L2, TICAM1, LONP1, FTMT, KCNH8, NDUFAF5, NDUFAF4, NDUFAF7, NDUFAF1, NDUFAF2, DCAKD, TIMM50, MAVS, TK2,
MFN2, MFN1, UQCRQ, UQCRH, THEM4, AGPAT5, CCNI, GSTP1, SDHA, TOMM6, TOMM7, TOMM5, GRSF1, ADAM28, POU5F1, CPT2, TRAF3IP3, CPOX, COX14, GATM, GATB, HSD17B10, PRELID1, LETM1, WARS2,
UROS, DDAH2, WDR26, SLC25A23, SLC25A26, SLC25A27, SLC25A24, SLC25A29, RPUSD4, GPD2, MICU1, MSRB3, HAX1, GIT1, DBT, CCDC90B, PRDX5, PRDX3, IFI27, ACADS, ACADM, ACAD9, MAFF, RHOD, HIGD1A,
TRAF3, METTL13, DHTKD1, DHRS2, ECHS1, NLRX1, PITRM1, RNASEL, TOMM22, IDH3B, IDH3G, GADD45GIP1, DHX30, DHX36, MACC1, ATAD3C, ATAD3B, ATAD3A, NDUFB9, NDUFB8, NDUFB7, NDUFB6, NDUFB5, NDUFB4, NDUFB1,
MRRF, SLC22A3, TPPP, FAM110B, YME1L1, BDNF, SP8, SPHK2, ATG4D, RAC2, DNAJA3, MRPL24, MRPL21, MRPL20, MRPL23, TRNT1, TAX1BP1, TTC5, BCAT2, NFU1, TCAIM, TSFM, DDX28, TIMM8A, PTCD3,
PTCD1, NMNAT3, GPAA1, SLC44A1, SLC44A2, COQ9, COQ6, COQ3, SMDT1, XPNPEP3, TUSC3, TIMMDC1, IFI6, PHYKPL, TMEM143, GTPBP3, GTPBP8, CWC15, NDUFV2, AURKAIP1, HMGN5, NOA1, MCU, OXCT1, OXCT2,
KHDC3L, RPS6KA6, COX10, ETFA, ETFB, YKT6, CHCHD1, PNKD, TMEM70, TMEM71, MGARP, PRODH, BSG, CYP1B1, LIPT2, NDUFA7, COXFA4, NDUFA3, NDUFA1, NDUFA8, D2HGDH, MTHFD1L, COA7, COA6, COA1,
COA3, NDUFC2-KCTD14, HYKK, MOAP1, MTERF3, MTERF4, MYOM2, SIRT1, SIRT5, SNAP23, SFXN1, DLAT, MUSK, SLC30A7, LRPPRC, NNT, CRLS1, MRM1, NCBP1, NOL7, NOL6, NOL3, HSD3B2, NUDT9, NUDT2,
FASTKD4, AIFM3, UCP1, LRRC59, HCCS, AGTPBP1, NME4, ATG13, CPT1A, CPT1B, SLC25A41, SLC25A42, SLC25A46, NRAS, PACS2, P4HA1, FDXR, MRPL54, MRPL55, MRPL57, MRPL50, MRPL51, MRPL52, MRPL53, FDX1,
AMBRA1, SLIRP, MFF, MDH2, TERT, CASP4, CASP8, CASP9, AKT1, DEGS1, MCCC2, SLC25A3, COX20, CPNE3, SCO2, HPDL, PGAM5, UQCRFS1, HMGCL, CYP2E1, GCDH, PLIN5, HEATR1, EXOG, IDH2,
XAF1, MRPL41, MRPL45, BMF, PEMT, SCCPDH, BNIP1, GLS2, ECSIT, ZBTB6, IMMT, TRIAP1, PARP9, ALDH4A1, ALDH7A1, APOOL, NR3C1, SUCLA2, CYB5R3, CYB5R1, SOX4, SDHAF1, TIMM23, HIBCH, COX4I1,
UQCRC2, UQCRC1, TUFM, MYCBP, LYRM4, CISD2, MTRF1L, TIMM17A, AKAP1, DNAJC5, CDK5RAP1, BAX, BAD, PMPCB, PMPCA, SYCP2, TOP1MT, UCP2, ERBB4, PPP1R15A, NDUFS1, NDUFS2, NDUFS3, NDUFS4, NDUFS5,
NDUFS8, HINT2, PYCR2, PYCR1, MTHFD1, ACOT2, CAPN10, COX7C, OAS1, IFIT3, MAP1LC3B, PCDHB11, REXO2, SLC25A15, SLC25A14, SLC25A13, SLC25A11, SLC25A10, UNG, TRIT1, NDUFA10, IDH3A, FAM124B, GCAT, AGK,
RAB11FIP3, AASS, NUBPL, ARGLU1, CKB, SP140, MRPL4, MRPL3, MRPL9, CIAPIN1, HSP90AB1, UQCC3, UQCC2, ACP6, TMEM11, AIFM1, SACS, STXBP1, S1PR4, ENY2, PRKCA, TOMM34, FAM162A, PI4K2A, ARID4B,
ECI2, ECI1, DGUOK, SSBP1, NDUFC2, HSPB6, SNCA, CREBZF, OAT, CREB3L4, NDUFAB1, L2HGDH, TIMM13, YARS2, SLC11A2, PIWIL4, ARMS2, NARS2, CCR7, CDS2, THG1L, CASP14, BAK1, MRPL36, MRPL37,
MRPL34, MRPL35, MRPL32, MRPL33, MRPL30, MRPL38, METAP1D, BCKDHB, BCKDHA, PPM1K, CS, HSDL1, HSDL2, ABHD10, NGRN, PTS, ERCC6L2, HIVEP1, PGRMC1, ARMC10, ARMC12, PALLD, COX8C, FOXK2, SOAT1,
TXNRD2, AIM2, FIBP, PCCA, SIVA1, CYCS, HADH, KGD4, MRPS31, MRPS30, RPS27A, NDUFV3, NDUFV1, FASTKD2, BCO2, TAMM41, MYL10, HJURP, RAB32, RAB38, DOK7, HSPA9, PPP2R2B, PROC, DLST,
SLC25A2, SLC25A6, SLC25A5, SLC25A4, USP48, VDAC2, VDAC1, ACSL3, ACSL1, TRIM39, ATCAY, DECR1, GRID1, GRID2, DHFR, MIPEP, TMEM126B, PDF, ASPNAT, HS1BP3, NOC3L, TMIGD1, NDUFB11, GOT2, TMLHE,
UFL1, TSTD1, PLN, HTRA2, DIP2A, STUB1, POLG2, DARS2, PLPP6, COQ8B, POLR1G, ATP5IF1, ADSS2, ATP5F1B, ATP5PO, ATP5F1A, ATP5PD, ATP5PF, ATP5MK, ATP5PB, ATP5ME, NIPSNAP2, QARS1, MRM3, STING1,
KARS1, PRORP, COQ8A, ATP5MG, ADPRS, ATP5MF, MRPL58, MCUB, RACK1, CARD19, SEPTIN4, MTRES1, CFAP410, HTD2, MTARC1, MTARC2, MICOS10, RAB5IF, PLAAT3, MIGA1, MARCHF5, MICOS13, LOC107987479, POLGARF, PLAAT1,
ATP5MC1, PHB1, CCN6, ACOD1, DELE1, CIBAR1, ATP5MGL, DHFR2, IQCN, MTLN, TGIF2-RAB5IF, FAHD2B, HTATIP2, TOMM40, GPAM, ABHD4, NDUFA9, HIBADH, CD163L1, TIMCC, IMMP1L, LACTB2, MRPS35, LPIN1, PRXL2B
